microRNA set: DNPEP
Species: Homo sapiens
Database: miEAA, miRTarBase mature

microRNAs (32):
- hsa-miR-122-5p
- hsa-miR-140-5p
- hsa-miR-143-5p
- hsa-miR-149-5p
- hsa-miR-218-5p
- hsa-miR-24-3p
- hsa-miR-3064-5p
- hsa-miR-3135b
- hsa-miR-3155a
- hsa-miR-3155b
- hsa-miR-3156-3p
- hsa-miR-3652
- hsa-miR-4284
- hsa-miR-4301
- hsa-miR-4430
- hsa-miR-4474-5p
- hsa-miR-4755-3p
- hsa-miR-4794
- hsa-miR-483-3p
- hsa-miR-484
- hsa-miR-504-3p
- hsa-miR-532-3p
- hsa-miR-554
- hsa-miR-5693
- hsa-miR-5698
- hsa-miR-6499-3p
- hsa-miR-6504-5p
- hsa-miR-664a-5p
- hsa-miR-6822-3p
- hsa-miR-7158-5p
- hsa-miR-760
- hsa-miR-8057
